Set: pyrimidine-containing compound metabolic process
Species: Homo sapiens
Database: Harmonizome dataset GO Biological Process Annotations 2015
Description: The chemical reactions and pathways involving a pyrimidine-containing compound, i.e. any compound that contains pyrimidine or a formal derivative thereof. (Gene Ontology, GO_0072527)
Link: http://amigo.geneontology.org/amigo/term/GO:0072527
Set type: biological process

Genes (74):
ACP3 AGXT2 AICDA AK3 AK5 ALDH6A1 APOBEC1 APOBEC2 APOBEC3C APOBEC3F APOBEC3G APOBEC3H CAD CDA CMPK1 CMPK2 CRMP1 CTPS1 CTPS2 DCK DCTD DHFR2 DHODH DPYD DPYS
DPYSL2 DPYSL3 DPYSL4 DPYSL5 DTYMK DUT ENTPD4 ERH MAPK1 MBD4 NME1 NME3 NME4 NME5 NME6 NME7 NME8 NME9 NT5C NT5C1A NT5C3A NT5E NT5M NTHL1 PRPS1
RP2 RRM1 SLC19A2 SLC19A3 SMUG1 TBPL1 TDG TET2 THTPA TK1 TK2 TKTL1 TPK1 TYMP TYMS UCK1 UCK2 UCKL1 UMPS UNG UPB1 UPP1 UPP2 UPRT
